Organism: Homo sapiens
Source: Harmonizome dataset GO Biological Process Annotations 2023
Set type: biological process
Association: gene-biological process associations from curated gene annotations
Measurement: association by literature curation

Genes (15):
SDC1, TMOD1, LMOD2, FLII, PGM5, MYH6, TMOD3, LMOD1, TMOD4, MYL9, KLHL41, TMOD2, CAPN3, LMOD3, MYOZ1

Gene set: striated muscle cell development
The process whose specific outcome is the progression of a striated muscle cell over time, from its formation to the mature structure. Striated muscle cells contain fibers that are divided by transverse bands into striations, and cardiac and skeletal muscle are types of striated muscle. (Gene Ontology, GO_0055002)
Link: http://amigo.geneontology.org/amigo/term/GO_0055002
